GO term: rRNA acetylation involved in maturation of SSU-rRNA
Species: Arabidopsis thaliana
Database: Gene Ontology annotations
Description: Any rRNA acetylation that is involved in maturation of SSU-rRNA.
Identifier: GO:1904812
Synonyms: rRNA acetylation involved in SSU-rRNA maturation
Parent terms: is a rRNA acetylation; part of maturation of SSU-rRNA
Aspect: biological process
Evidence codes: IBA biological aspect of ancestor; IEA electronic annotation

Genes annotated directly (2):
- AT3G57940 (GNAT acetyltransferase (DUF699)): involved in, IEA; IBA
- AT1G10490 (GNAT acetyltransferase (DUF699)): involved in, IEA; IBA
